combined deficiency of factor V and factor VIII
Homo sapiens, GenCC gene-disease validity submissions

Identifier: MONDO:0018175

Genes (2):
- LMAN1 (lectin, mannose binding 1): supportive (autosomal recessive, Orphanet) PMID:9546392 PMID:16304051
- MCFD2 (multiple coagulation factor deficiency 2, ER cargo receptor complex subunit): supportive (autosomal recessive, Orphanet) PMID:12717434 PMID:16304051
